Disease: Polycystic Kidney - body part
Species: Homo sapiens
Database: DisGeNET, all sources
UMLS: C1567435
Class: Anatomical Abnormality

Score 0.3 or more (5):
PKD1, PRKCSH, SEC63, MKS1, GLIS3

Score below 0.1, mostly text-mined (49):
- PKHD1 (PKHD1 ciliary IPT domain containing fibrocystin/polyductin)
- CFTR (CF transmembrane conductance regulator)
- PRKD1 (protein kinase D1)
- EPO (erythropoietin)
- MXI1 (MAX interactor 1, dimerization protein)
- PKD2 (polycystin 2, transient receptor potential cation channel)
- SCT (secretin)
- AQP1 (aquaporin 1 (Colton blood group))
- ARG1 (arginase 1)
- BUB1B (BUB1 mitotic checkpoint serine/threonine kinase B)
- CASR (calcium sensing receptor)
- CDC25A (cell division cycle 25A)
- RCC1 (regulator of chromosome condensation 1)
- DYNC1H1 (dynein cytoplasmic 1 heavy chain 1)
- FGF7 (fibroblast growth factor 7)
- GLI1 (GLI family zinc finger 1)
- GLI2 (GLI family zinc finger 2)
- GLI3 (GLI family zinc finger 3)
- NOTCH2 (notch receptor 2)
- NPTX2 (neuronal pentraxin 2)
- PPARA (peroxisome proliferator activated receptor alpha)
- MAPK7 (mitogen-activated protein kinase 7)
- MAP2K5 (mitogen-activated protein kinase kinase 5)
- PTGS2 (prostaglandin-endoperoxide synthase 2)
- STAT3 (signal transducer and activator of transcription 3)
- HNF1B (HNF1 homeobox B)
- TRAF3 (TNF receptor associated factor 3)
- TSC1 (TSC complex subunit 1)
- TSC2 (TSC complex subunit 2)
- OFD1 (OFD1 centriole and centriolar satellite protein)
- PROM1 (prominin 1)
- IFT140 (intraflagellar transport 140)
- ELMO1 (engulfment and cell motility 1)
- HDAC6 (histone deacetylase 6)
- TUBA1B (tubulin alpha 1b)
- DCTN3 (dynactin subunit 3)
- CHP1 (calcineurin like EF-hand protein 1)
- PHB2 (prohibitin 2)
- ZMYND10 (zinc finger MYND-type containing 10)
- DNAJB11 (DnaJ heat shock protein family (Hsp40) member B11)
- INPP5E (inositol polyphosphate-5-phosphatase E)
- BIRC6 (baculoviral IAP repeat containing 6)
- FNIP2 (folliculin interacting protein 2)
- BICC1 (BicC family RNA binding protein 1)
- CENPV (centromere protein V)
- TMEM130 (transmembrane protein 130)
- AQP11 (aquaporin 11)
- NEK8 (NIMA related kinase 8)
- RAD21 (RAD21 cohesin complex component)
